Organism: Mus musculus
Source: Alliance of Genome Resources disease annotations
Evidence codes: IEA electronic annotation

Associated genes (3):
- Add2 (adducin 2): implicated via orthology, IEA based on hts (Dme)
- Add3 (adducin 3): implicated via orthology, IEA based on ADD3 (Hsa), hts (Dme)
- Add1 (adducin 1): implicated via orthology, IEA based on hts (Dme)

Disease: spastic quadriplegic cerebral palsy 3
A spastic quadriplegic cerebral palsy that has material basis in homozygous mutation in the ADD3 gene on chromosome 10q24.
Identifier: DOID:0081361
Synonyms: ADD3-RELATED CONDITION; CPSQ3
Parent terms: is a autosomal recessive disease; is a spastic quadriplegic cerebral palsy
